Organism: Homo sapiens
Source: Enrichr library BioPlex 2017
Set type: proteins that physically interact with the named protein or belong to its complex
Resource: http://bioplex.hms.harvard.edu/

Genes (16):
- CASQ2 (calsequestrin 2)
- CSGALNACT2 (chondroitin sulfate N-acetylgalactosaminyltransferase 2)
- DEFA1 (defensin alpha 1)
- NAAA (N-acylethanolamine acid amidase)
- GPR156 (G protein-coupled receptor 156)
- PTCH1 (patched 1)
- LRRC4C (leucine rich repeat containing 4C)
- KBTBD7 (kelch repeat and BTB domain containing 7)
- DEFA5 (defensin alpha 5)
- TRPC4AP (transient receptor potential cation channel subfamily C member 4 associated protein)
- OS9 (OS9 endoplasmic reticulum lectin)
- PON2 (paraoxonase 2)
- GNS (glucosamine (N-acetyl)-6-sulfatase)
- APP (amyloid beta precursor protein)
- DKK3 (dickkopf Wnt signaling pathway inhibitor 3)
- SDC2 (syndecan 2)

Gene set: SULF2
